auditory receptor cell stereocilium organization
Xenopus tropicalis, Gene Ontology annotations

A process that is carried out at the cellular level which results in the assembly, arrangement of constituent parts, or disassembly of a stereocilium. A stereocilium is an actin-based protrusion from the apical surface of auditory hair cells.

Identifier: GO:0060088
Synonyms: auditory receptor cell stereocilium organisation
Parent terms: is a inner ear receptor cell stereocilium organization; part of auditory receptor cell morphogenesis
Aspect: biological process
Evidence codes: IBA biological aspect of ancestor

Genes annotated directly (2):
- whrn (whirlin): involved in, IBA
- pdzd7 (PDZ domain containing 7): involved in, IBA
